FBXL19 (F-box and leucine rich repeat protein 19)
Homo sapiens, ChEA3 tissue library, other lower GI

Content: genes co-expressed with the factor in samples of this tissue

Co-expressed genes (300):
AMPD2, PPP1R9B, OS9, MAZ, BAHD1, ZNF710, CAPN5, CDK5R2, RNF185, BET1L, KLC2, SH3BP1, ZSWIM8, TMEM98, CERS2, GALNT2, CTC-281F24.5, NCK2, NEURL4, TSPEAR, FOXC2, PCBP1, CDX1, ZBTB45P2, RHOBTB2,
ZNF205, RAB1B, E2F4, MAPKBP1, VPS52, RAP1GAP2, FOXK2, WDR81, SELENON, ILK, CICP4, PDPK1, TRABD2B, TBC1D14, POLDIP2, NUTM2A, PINK1, MAN2A2, KCNIP2, SSPOP, R3HDM2, RP11-1036E20.7, WDTC1, KIAA1191, SPNS3,
ASS1P12, DBH, ZNF629, FIGNL2, RAB43, EDC4, OVOL1, NKX2-2, GAPDHS, SKOR1, PCBP2, HCG9P5, PVALEF, VPS11, ABHD16A, RP11-106M3.2, RP4-631H13.6, C1QTNF9B, HDAC3, SUN2, RPS9P1, PTMAP2, KDM8, RNF123, CICP16,
MLEC, RP11-723O4.3, RP11-274B21.2, ISL2, C20orf204, TRPM5, GDE1, RP11-10K17.3, RGP1, AC093724.2, RP11-274B21.12, RETNLB, BEND3P3, KDM4A, WFIKKN2, UNC119B, CHRM1, SIGLEC17P, AC213203.1, OVCA2, CALML3, SLC22A31, MSH5-SAPCD1, RP11-250H24.2, LMNTD2,
STRIP1, PXN, XXBAC-BPG181B23.6, GREP1, MYADML2, GHRL, AGAP1, AP003419.11, GOLGA7B, CTD-2575K13.6, PDXDC1, CPSF1P1, CICP14, CADM3, PDPR, CDRT15P1, ACR, MYH2, AC090958.5, TMEM238L, FBP2, XKR7, PFN1P6, METTL17, TRPV2,
AC055876.1, SULT1A1, RP11-141C7.2, NUP210P3, ALX3, TUBA8, NME1-NME2, FAM27B, PIK3R6, RFPL1, DNMT3L, PTPN9, JRK, CSPG4, SULT1A4, DGKD, CDK3, CAPN3, IFNWP19, RAB44, RPS21P1, PTCHD3P1, FOXL1, SLC37A4, MALL,
RP11-903H12.5, GFER, FOXD3, H2BP2, REP15, AF011889.5, NOMO2, GFOD3P, SLC38A3, STAC3, KRTAP5-2, LINC03040, TLX1, ACTN3, RP3-465N24.5, ZBTB45P1, TCP10L3, GS1-259H13.13, ZNRF2P2, RP13-210D15.9, LBX2, RP11-404P21.9, MICE, SEC16B, SULT1A3,
MYH1, PRSS3, C14orf180, FLVCR2, RP11-12A20.4, AC010642.2, ZBTB32, CHRNB2, NBPF7P, AL078584.1, OR52V1P, NBPF4, AC073464.7, PRAC2, BPHL, SNX18P2, CYP4F23P, RPL23AP1, HNRNPA1P33, ENPP7P2, KRT89P, RP11-478C6.2, PFN1P9, RP11-403P17.5, AC243587.1,
HMGN2P5, RP11-690I21.3, IDSP1, MT1DP, CTXN2, NBPF6, PFN1P4, ZFP41, PTMAP4, LGALS9B, OR8T1P, RP4-614O4.11, RP11-77K12.5, LYZ, PFN1P10, RP11-123K3.4, RP11-23J9.6, PGA4, RP11-96C23.11, RP11-403F21.4, CPLX3, AC005779.2, OR10Y1P, RP11-141C7.5, AC023908.1,
RPS21P4, RP11-69H7.2, FAM187B2P, SPDYE18, SMIM10L2B, HNRNPA1P7, SPDYE12, CSPG4P13, PRSS2, ENPP7P7, SLC6A21P, PHB1P8, RP11-12A20.13, RP11-481L19.3, TRGV4, IL9R, RP11-214K3.25, RIOX1, TRBV27, ANTXRL, RPL12P14, LILRP2, INPP5A, ST7, RP5-875O13.7,
RP11-384K6.6, AC027682.1, CH17-478G19.2, SVIL2P, BMS1P21, ADRB3, RP11-1223D19.5, OR5BA1P, FAM25G, PFN1P3, CDRT15, RP11-481L19.2, ENPP7P3, RP11-1223D19.2, CEACAM20, SCN4A, AC114737.3, ST3GAL1P1, RP4-803A2.2, RP11-885B4.2, RP11-402G3.5, RP11-505K9.4, MOXD2P, GS1-600G8.4, AC092573.2,
HMGN2P47, SLC25A24P1, RP11-586K12.13, RP11-474N8.9, RBMY2TP, C5orf67, API5P2, SULT1A2, AC007228.8, GPR79P, FOXN3, AC096579.13, KRT18P34, VENTXP6, PPP1R2P1, HMGN2P40, MANEAL, AC130709.1, RP11-64D22.5, SIGLEC6, HCG22, RP11-440I14.4, ANTXRLP1, CYP4F25P, TRBV11-1
